Transcription factor: SP2 (Sp2 transcription factor) (part 1 of 4)
Species: Homo sapiens
Database: TFLink, small- and large-scale evidence

Targets (12907):
AAAS, AACS, AADAT, AAGAB, AAK1, AAMDC, AAMP, AANAT, AAR2, AARD, AARS1, AARS2, AARSD1, AASDH, AASDHPPT, AASS, AATF, ABAT, ABCA13, ABCA2, ABCA3, ABCA5, ABCA7, ABCB1, ABCB10,
ABCB4, ABCB6, ABCB7, ABCB8, ABCB9, ABCC1, ABCC10, ABCC11, ABCC3, ABCC4, ABCC5, ABCD1, ABCD2, ABCD3, ABCD4, ABCE1, ABCF1, ABCF2, ABCF3, ABCG1, ABCG2, ABCG4, ABHD1, ABHD10, ABHD11,
ABHD12, ABHD13, ABHD14A, ABHD14A-ACY1, ABHD14B, ABHD15, ABHD16A, ABHD16B, ABHD17A, ABHD17B, ABHD17C, ABHD18, ABHD2, ABHD3, ABHD4, ABHD5, ABHD6, ABHD8, ABI1, ABI2, ABITRAM, ABL1, ABL2, ABLIM1, ABLIM2,
ABLIM3, ABR, ABRACL, ABRAXAS1, ABRAXAS2, ABT1, ABTB1, ABTB2, ABTB3, ACAA1, ACAA2, ACACA, ACACB, ACAD10, ACAD11, ACAD8, ACAD9, ACADL, ACADM, ACADS, ACADSB, ACADVL, ACAN, ACAP1, ACAP2,
ACAP3, ACAT1, ACAT2, ACBD3, ACBD4, ACBD5, ACBD6, ACBD7, ACCS, ACD, ACE, ACER2, ACER3, ACHE, ACIN1, ACKR2, ACLY, ACO1, ACO2, ACOT1, ACOT11, ACOT13, ACOT7, ACOT8, ACOT9,
ACOX1, ACOX3, ACOXL, ACP1, ACP2, ACP5, ACP6, ACRBP, ACSBG2, ACSF2, ACSF3, ACSL3, ACSL4, ACSL6, ACSM3, ACSS1, ACSS2, ACSS3, ACTA2, ACTB, ACTG1, ACTL6A, ACTL6B, ACTMAP, ACTN1,
ACTN2, ACTN3, ACTN4, ACTR10, ACTR1A, ACTR1B, ACTR2, ACTR3, ACTR3B, ACTR3C, ACTR5, ACTR6, ACTR8, ACVR1, ACVR1B, ACVR1C, ACVR2A, ACVR2B, ACVRL1, ACY1, ACYP1, ACYP2, ADA, ADAD2, ADAM10,
ADAM11, ADAM15, ADAM17, ADAM19, ADAM22, ADAM23, ADAM29, ADAM9, ADAMTS1, ADAMTS10, ADAMTS12, ADAMTS14, ADAMTS15, ADAMTS16, ADAMTS17, ADAMTS18, ADAMTS19, ADAMTS2, ADAMTS20, ADAMTS3, ADAMTS4, ADAMTS6, ADAMTS7, ADAMTS9, ADAMTSL3,
ADAMTSL4, ADAMTSL5, ADAP1, ADAP2, ADAR, ADARB1, ADARB2, ADAT1, ADAT2, ADAT3, ADCK1, ADCK2, ADCK5, ADCY3, ADCY5, ADCY6, ADCY7, ADCY9, ADCYAP1, ADCYAP1R1, ADD1, ADD2, ADD3, ADGB, ADGRA1,
ADGRA2, ADGRA3, ADGRB1, ADGRB2, ADGRB3, ADGRD1, ADGRD2, ADGRE2, ADGRE3, ADGRE5, ADGRF3, ADGRG1, ADGRG6, ADGRV1, ADH4, ADH5, ADHFE1, ADI1, ADIPOR1, ADIPOR2, ADISSP, ADK, ADM5, ADNP, ADNP2,
ADO, ADORA1, ADORA2A, ADORA2B, ADPGK, ADPRHL1, ADPRM, ADPRS, ADRA1B, ADRA1D, ADRA2A, ADRA2B, ADRB1, ADRM1, ADSL, ADSS1, ADSS2, AEBP1, AEBP2, AEN, AFAP1, AFAP1L1, AFAP1L2, AFDN, AFF1,
AFF3, AFF4, AFG1L, AFG2A, AFG2B, AFG3L2, AFMID, AFTPH, AGA, AGAP1, AGAP2, AGAP3, AGBL3, AGBL5, AGFG1, AGFG2, AGGF1, AGK, AGL, AGO1, AGO2, AGO3, AGO4, AGPAT1, AGPAT2,
AGPAT3, AGPAT4, AGPAT5, AGPS, AGR2, AGRN, AGTPBP1, AGTR1, AGTRAP, AGXT, AHCTF1, AHCY, AHCYL1, AHCYL2, AHDC1, AHI1, AHNAK, AHNAK2, AHR, AHRR, AHSA1, AHSA2P, AIDA, AIF1L, AIFM1,
AIFM2, AIG1, AIMP1, AIMP2, AIP, AIRIM, AJUBA, AK1, AK2, AK3, AK4, AK5, AK6, AK7, AK9, AKAP1, AKAP10, AKAP11, AKAP12, AKAP13, AKAP17A, AKAP19, AKAP3, AKAP5, AKAP7,
AKAP8, AKAP8L, AKAP9, AKIP1, AKIRIN1, AKIRIN2, AKNA, AKR1A1, AKR1B1, AKR1D1, AKR7A2, AKT1, AKT1S1, AKT2, AKT3, AKTIP, ALAD, ALAS1, ALCAM, ALDH16A1, ALDH18A1, ALDH1A2, ALDH1A3, ALDH1B1, ALDH1L1,
ALDH1L2, ALDH2, ALDH3A2, ALDH3B1, ALDH4A1, ALDH6A1, ALDH7A1, ALDH9A1, ALDOA, ALDOC, ALG1, ALG10, ALG10B, ALG11, ALG12, ALG13, ALG14, ALG2, ALG3, ALG5, ALG6, ALG8, ALG9, ALK, ALKAL1,
ALKAL2, ALKBH1, ALKBH2, ALKBH3, ALKBH4, ALKBH5, ALKBH6, ALKBH7, ALKBH8, ALMS1, ALOX5, ALOXE3, ALPK1, ALS2, ALS2CL, ALX1, ALYREF, AMACR, AMD1, AMDHD1, AMDHD2, AMER1, AMER3, AMFR, AMHR2,
AMIGO2, AMIGO3, AMMECR1L, AMN1, AMOT, AMOTL1, AMOTL2, AMPD2, AMPD3, AMPH, AMZ2, ANAPC1, ANAPC10, ANAPC11, ANAPC13, ANAPC15, ANAPC16, ANAPC2, ANAPC4, ANAPC5, ANAPC7, ANG, ANGEL1, ANGEL2, ANGPTL1,
ANGPTL2, ANGPTL6, ANGPTL7, ANK1, ANK2, ANK3, ANKDD1A, ANKEF1, ANKFY1, ANKH, ANKHD1, ANKHD1-EIF4EBP3, ANKIB1, ANKLE2, ANKMY1, ANKMY2, ANKRA2, ANKRD10, ANKRD11, ANKRD12, ANKRD13A, ANKRD13B, ANKRD13C, ANKRD13C-DT, ANKRD13D,
ANKRD16, ANKRD17, ANKRD18A, ANKRD18B, ANKRD20A4P, ANKRD20A8P, ANKRD23, ANKRD24, ANKRD26, ANKRD27, ANKRD28, ANKRD31, ANKRD33B, ANKRD34A, ANKRD34B, ANKRD35, ANKRD36, ANKRD36B, ANKRD36C, ANKRD37, ANKRD39, ANKRD40, ANKRD42, ANKRD44, ANKRD46,
ANKRD49, ANKRD50, ANKRD52, ANKRD53, ANKRD54, ANKRD6, ANKRD60, ANKRD63, ANKRD65, ANKRD7, ANKRD9, ANKS1A, ANKS1B, ANKS3, ANKS6, ANKUB1, ANKZF1, ANLN, ANO1, ANO10, ANO2, ANO4, ANO5, ANO6, ANO7,
ANO8, ANO9, ANOS1, ANP32A, ANP32B, ANP32E, ANPEP, ANTKMT, ANTXR1, ANTXR2, ANTXRL, ANXA11, ANXA2, ANXA2R, ANXA4, ANXA5, ANXA6, ANXA7, ANXA8L1, ANXA9, AOC1, AOPEP, AP1AR, AP1B1, AP1G1,
AP1G2, AP1M1, AP1M2, AP1S1, AP1S2, AP1S3, AP2A1, AP2A2, AP2B1, AP2M1, AP2S1, AP3B1, AP3B2, AP3D1, AP3M1, AP3M2, AP3S1, AP3S2, AP4B1, AP4E1, AP4M1, AP4S1, AP5B1, AP5M1, AP5S1,
AP5Z1, APAF1, APBA1, APBA3, APBB2, APBB3, APC, APC2, APCDD1, APEH, APEX1, APEX2, APH1A, APH1B, API5, APIP, APLF, APLP1, APLP2, APMAP, APOA2, APOBEC3B, APOBEC3C, APOBEC3D, APOBEC3F,
APOBEC3G, APOC1, APOD, APOE, APOL2, APOLD1, APOM, APOO, APOOL, APP, APPBP2, APPL1, APPL2, APRT, APTX, AQP11, AQP3, AQP4, AQP6, AQR, AR, ARAF, ARAP1, ARAP2, ARAP3,
ARB2A, ARC, ARCN1, AREG, AREL1, ARF1, ARF3, ARF4, ARF5, ARF6, ARFGAP1, ARFGAP2, ARFGAP3, ARFGEF1, ARFGEF2, ARFIP1, ARFIP2, ARFRP1, ARG2, ARGLU1, ARHGAP1, ARHGAP10, ARHGAP11B, ARHGAP12, ARHGAP17,
ARHGAP18, ARHGAP19, ARHGAP20, ARHGAP21, ARHGAP22, ARHGAP24, ARHGAP26, ARHGAP27, ARHGAP28, ARHGAP29, ARHGAP31, ARHGAP32, ARHGAP33, ARHGAP4, ARHGAP40, ARHGAP42, ARHGAP45, ARHGAP5, ARHGAP6, ARHGAP8, ARHGDIA, ARHGDIG, ARHGEF1, ARHGEF10, ARHGEF10L,
ARHGEF11, ARHGEF12, ARHGEF16, ARHGEF17, ARHGEF18, ARHGEF19, ARHGEF2, ARHGEF25, ARHGEF26, ARHGEF28, ARHGEF3, ARHGEF37, ARHGEF39, ARHGEF4, ARHGEF40, ARHGEF6, ARHGEF7, ARHGEF9, ARID1A, ARID1B, ARID2, ARID3A, ARID3B, ARID3C, ARID4A,
ARID4B, ARID5A, ARID5B, ARIH1, ARIH2, ARIH2OS, ARK2C, ARK2N, ARL1, ARL10, ARL13B, ARL14EP, ARL15, ARL16, ARL17A, ARL2, ARL2-SNX15, ARL2BP, ARL3, ARL4A, ARL4C, ARL4D, ARL5A, ARL5B, ARL6,
ARL6IP1, ARL6IP4, ARL6IP5, ARL6IP6, ARL8A, ARL8B, ARMC1, ARMC10, ARMC2, ARMC5, ARMC6, ARMC7, ARMC8, ARMC9, ARMCX2, ARMCX3, ARMCX4, ARMCX5, ARMCX6, ARMH1, ARMH3, ARMH4, ARNT, ARNT2, ARPC1A,
ARPC1B, ARPC2, ARPC3, ARPC4, ARPC4-TTLL3, ARPC5, ARPC5L, ARPIN, ARPIN-AP3S2, ARPP19, ARRB1, ARRB2, ARRDC1, ARRDC2, ARRDC3, ARRDC4, ARSA, ARSG, ARSI, ARSK, ART5, ARTN, ARV1, ARVCF, ASAH1,
ASAH2B, ASAP1, ASAP2, ASAP3, ASB1, ASB13, ASB3, ASB6, ASB7, ASB8, ASCC1, ASCC2, ASCC3, ASDURF, ASF1A, ASF1B, ASGR1, ASH1L, ASH2L, ASIC1, ASL, ASMTL, ASNS, ASNSD1, ASPDH,
ASPH, ASPHD1, ASPHD2, ASPM, ASPSCR1, ASRGL1, ASS1, ASTE1, ASTN2, ASXL1, ASXL2, ATAD1, ATAD2, ATAD2B, ATAD3A, ATAD3B, ATAD5, ATAT1, ATE1, ATF1, ATF2, ATF3, ATF4, ATF5, ATF6,
ATF6B, ATF7, ATF7-NPFF, ATF7IP, ATF7IP2, ATG10, ATG101, ATG12, ATG13, ATG14, ATG16L1, ATG16L2, ATG2A, ATG2B, ATG3, ATG4A, ATG4B, ATG4C, ATG4D, ATG5, ATG7, ATG9A, ATG9B, ATIC, ATL1,
ATL2, ATL3, ATM, ATMIN, ATN1, ATOH1, ATOSA, ATOSB, ATOX1, ATP10A, ATP10B, ATP10D, ATP11A, ATP11B, ATP11C, ATP12A, ATP13A1, ATP13A2, ATP13A3, ATP13A4, ATP1A1, ATP1A3, ATP1B1, ATP1B2, ATP1B3,
ATP23, ATP2A1, ATP2A2, ATP2A3, ATP2B1, ATP2B2, ATP2B4, ATP2C1, ATP4A, ATP5F1A, ATP5F1B, ATP5F1C, ATP5F1D, ATP5F1E, ATP5IF1, ATP5MC1, ATP5MC2, ATP5MC3, ATP5ME, ATP5MF, ATP5MF-PTCD1, ATP5MJ, ATP5MK, ATP5PB, ATP5PD,
ATP5PF, ATP5PO, ATP6AP1, ATP6AP1L, ATP6AP2, ATP6V0A1, ATP6V0A2, ATP6V0B, ATP6V0C, ATP6V0D1, ATP6V0E1, ATP6V0E2, ATP6V1A, ATP6V1B2, ATP6V1C1, ATP6V1D, ATP6V1E1, ATP6V1E2, ATP6V1F, ATP6V1G1, ATP6V1G2, ATP6V1G2-DDX39B, ATP6V1H, ATP7A, ATP7B,
ATP8A1, ATP8A2, ATP8B1, ATP8B2, ATP8B3, ATP9B, ATPAF1, ATPAF2, ATPSCKMT, ATR, ATRAID, ATRIP, ATRN, ATRNL1, ATRX, ATXN1, ATXN10, ATXN1L, ATXN2, ATXN2L, ATXN3, ATXN7, ATXN7L1, ATXN7L2, ATXN7L3,
ATXN7L3B, AUH, AUNIP, AUP1, AURKA, AURKAIP1, AURKB, AUTS2, AVEN, AVL9, AVPI1, AVPR1A, AVPR1B, AVPR2, AXDND1, AXIN1, AXIN2, AXL, AZI2, AZIN1, AZIN2, B2M, B3GALNT1, B3GALNT2, B3GALT5,
B3GALT6, B3GAT1, B3GAT2, B3GAT3, B3GNT2, B3GNT3, B3GNT4, B3GNT5, B3GNT8, B4GALNT1, B4GALNT3, B4GALNT4, B4GALT1, B4GALT2, B4GALT3, B4GALT4, B4GALT5, B4GALT6, B4GALT7, B9D1, B9D2, BAALC, BABAM1, BABAM2, BACE1,
BACE2, BACH1, BACH2, BAD, BAG1, BAG2, BAG3, BAG4, BAG5, BAG6, BAHCC1, BAHD1, BAIAP2, BAIAP2L1, BAIAP2L2, BAIAP3, BAK1, BAMBI, BANF1, BANP, BAP1, BAP18, BARD1, BARHL2, BARX1,
BARX2, BASP1, BATF2, BATF3, BAX, BAZ1A, BAZ1B, BAZ2A, BAZ2B, BBC3, BBIP1, BBLN, BBOF1, BBS1, BBS10, BBS12, BBS2, BBS4, BBS7, BBS9, BBX, BCAM, BCAN, BCAP29, BCAP31,
BCAR1, BCAR3, BCAS2, BCAS3, BCAS4, BCAT1, BCAT2, BCCIP, BCDIN3D, BCKDHA, BCKDHB, BCKDK, BCL10, BCL11A, BCL2, BCL2L1, BCL2L11, BCL2L12, BCL2L13, BCL2L2, BCL3, BCL6, BCL6B, BCL7B, BCL7C,
BCL9, BCL9L, BCLAF1, BCOR, BCORL1, BCR, BCS1L, BDKRB2, BDNF, BDP1, BEAN1, BECN1, BEGAIN, BEND3, BEND4, BEND5, BEND6, BEND7, BEST1, BET1, BET1L, BEX1, BEX2, BEX3, BEX4,
BEX5, BFAR, BFSP1, BHLHA15, BHLHA9, BHLHE23, BHLHE40, BHLHE41, BICC1, BICD1, BICD2, BICDL1, BICRA, BICRAL, BID, BIK, BIN1, BIN3, BIRC2, BIRC3, BIRC5, BIRC6, BIVM, BIVM-ERCC5, BKGD,
BLCAP, BLM, BLMH, BLOC1S1, BLOC1S2, BLOC1S3, BLOC1S5, BLOC1S5-TXNDC5, BLOC1S6, BLTP1, BLTP2, BLTP3A, BLTP3B, BLVRA, BLVRB, BLZF1, BMAL1, BMAL2, BMF, BMI1, BMP1, BMP2K, BMP4, BMP6, BMP7,
BMP8A, BMP8B, BMPER, BMPR1A, BMPR2, BMS1, BNC2, BNIP1, BNIP2, BNIP3, BNIP3L, BOC, BOD1, BOD1L1, BOLA1, BOLA3, BOP1, BORA, BORCS5, BORCS6, BORCS7, BORCS7-ASMT, BORCS8, BPGM, BPHL,
BPNT1, BPNT2, BRAF, BRAP, BRAT1, BRCA1, BRCA2, BRCC3, BRD10, BRD2, BRD3, BRD3OS, BRD4, BRD7, BRD8, BRD9, BRF1, BRF2, BRI3, BRI3BP, BRICD5, BRINP2, BRIP1, BRIX1, BRK1,
BRME1, BRMS1, BRMS1L, BROX, BRPF1, BRPF3, BRSK1, BRSK2, BRWD1, BRWD3, BSCL2, BSDC1, BSG, BSPRY, BST2, BSX, BTAF1, BTBD1, BTBD10, BTBD19, BTBD2, BTBD3, BTBD6, BTBD7, BTBD8,
BTD, BTF3, BTF3L4, BTG1, BTG2, BTG3, BTK, BTN2A1, BTN2A2, BTNL9, BTRC, BUB1, BUB1B, BUB3, BUD13, BUD23, BUD31, BYSL, BZW1, BZW2, C10orf143, C10orf53, C10orf67, C11orf24, C11orf65,
C11orf68, C11orf71, C11orf91, C11orf96, C11orf97, C11orf98, C12orf43, C12orf57, C12orf60, C12orf76, C13orf42, C14orf119, C14orf132, C14orf39, C14orf93, C15orf40, C15orf61, C15orf62, C16orf46, C16orf86, C16orf95, C17orf100, C17orf113, C17orf58, C17orf67,
C17orf75, C18orf21, C18orf32, C18orf54, C19orf12, C19orf25, C19orf38, C19orf44, C19orf47, C19orf48P, C19orf53, C19orf73, C19orf81, C1D, C1GALT1, C1GALT1C1, C1GALT1C1L, C1orf105, C1orf116, C1orf122, C1orf159, C1orf174, C1orf198, C1orf21, C1orf216,
C1orf232, C1orf35, C1orf50, C1orf52, C1orf53, C1orf54, C1orf56, C1orf74, C1orf87, C1QBP, C1QL1, C1QL4, C1QTNF1, C1QTNF12, C1QTNF2, C1QTNF6, C1QTNF8, C1R, C1RL, C1S, C2, C20orf141, C20orf144, C20orf204, C20orf96,
C21orf58, C21orf91, C22orf15, C22orf23, C22orf39, C22orf46P, C2CD2L, C2CD3, C2CD4C, C2CD5, C2orf15, C2orf42, C2orf68, C2orf69, C2orf72, C2orf76, C2orf81, C2orf92, C3, C3orf18, C3orf38, C3orf52, C3orf80, C4BPB, C4orf33,
C4orf36, C4orf46, C5AR1, C5orf15, C5orf22, C5orf24, C5orf34, C5orf63, C6orf118, C6orf120, C6orf132, C6orf136, C6orf141, C6orf47, C6orf52, C6orf58, C6orf62, C6orf89, C7orf25, C7orf57, C8G, C8orf33, C8orf34, C8orf44, C8orf48,
C8orf58, C8orf76, C8orf82, C8orf88, C9, C9orf40, C9orf43, C9orf72, C9orf78, C9orf85, CA11, CA12, CA13, CA2, CA5B, CAAP1, CAB39, CAB39L, CABCOCO1, CABIN1, CABLES1, CABLES2, CABP1, CABYR, CACFD1,
CACHD1, CACNA1A, CACNA1C, CACNA1F, CACNA1G, CACNA1H, CACNA2D1, CACNA2D2, CACNA2D3, CACNA2D4, CACNB1, CACNB2, CACNB3, CACNB4, CACNG2, CACNG5, CACNG6, CACNG8, CACTIN, CACUL1, CACYBP, CAD, CADM1, CADM2, CADM4,
CADPS2, CAGE1, CALCB, CALCOCO1, CALCOCO2, CALCR, CALD1, CALHM1, CALHM3, CALM1, CALM2, CALM3, CALR, CALR3, CALU, CALY, CAMK1, CAMK1D, CAMK2B, CAMK2D, CAMK2G, CAMK2N1, CAMK2N2, CAMK4, CAMKK1,
CAMKK2, CAMKMT, CAMKV, CAMLG, CAMSAP1, CAMSAP2, CAMSAP3, CAMTA1, CAMTA2, CAND1, CAND2, CANT1, CANX, CAP1, CAP2, CAPG, CAPN1, CAPN10, CAPN11, CAPN12, CAPN14, CAPN15, CAPN5, CAPN7, CAPNS1,
CAPRIN1, CAPRIN2, CAPS2, CAPSL, CAPZA1, CAPZA2, CAPZB, CARD10, CARD19, CARD8, CARD9, CARF, CARHSP1, CARINH, CARM1, CARMIL1, CARMIL2, CARMIL3, CARNMT1, CARS1, CARS2, CASC3, CASKIN2, CASP2, CASP3,
CASP6, CASP7, CASP8, CASP9, CAST, CASTOR1, CASTOR3P, CASZ1, CAT, CATSPER4, CATSPERD, CATSPERE, CATSPERG, CATSPERQ, CAV1, CAV2, CBARP, CBFA2T2, CBFA2T3, CBFB, CBL, CBLB, CBLL1, CBLN1, CBLN3,
CBR1, CBR3, CBR4, CBX1, CBX2, CBX3, CBX4, CBX5, CBX6, CBX7, CBX8, CBY1, CC2D1A, CC2D1B, CC2D2A, CCAR1, CCAR2, CCBE1, CCDC102A, CCDC102B, CCDC106, CCDC107, CCDC110, CCDC112, CCDC116,
CCDC117, CCDC12, CCDC120, CCDC121, CCDC122, CCDC124, CCDC125, CCDC126, CCDC127, CCDC134, CCDC136, CCDC137, CCDC138, CCDC14, CCDC142, CCDC146, CCDC148, CCDC15, CCDC150, CCDC157, CCDC159, CCDC163, CCDC167, CCDC169, CCDC171,
CCDC174, CCDC178, CCDC18, CCDC183, CCDC184, CCDC186, CCDC187, CCDC188, CCDC191, CCDC194, CCDC22, CCDC24, CCDC25, CCDC28A, CCDC28A-AS1, CCDC28B, CCDC3, CCDC30, CCDC32, CCDC33, CCDC34, CCDC38, CCDC39, CCDC40, CCDC42,
CCDC43, CCDC47, CCDC51, CCDC57, CCDC59, CCDC6, CCDC61, CCDC66, CCDC68, CCDC7, CCDC71, CCDC71L, CCDC74A, CCDC74B, CCDC77, CCDC78, CCDC8, CCDC80, CCDC82, CCDC85A, CCDC85B, CCDC85C, CCDC86, CCDC87, CCDC88A,
CCDC88B, CCDC88C, CCDC89, CCDC9, CCDC90B, CCDC91, CCDC92, CCDC93, CCDC97, CCDC9B, CCER2, CCHCR1, CCKBR, CCL2, CCL25, CCL27, CCM2, CCM2L, CCN1, CCN2, CCN3, CCN5, CCNA1, CCNA2, CCNB1,
CCNB1IP1, CCNB2, CCNC, CCND1, CCND2, CCND3, CCNDBP1, CCNE1, CCNE2, CCNF, CCNG1, CCNG2, CCNH, CCNI, CCNI2, CCNJ, CCNJL, CCNK, CCNL1, CCNL2, CCNO, CCNQ, CCNT1, CCNT2, CCNY,
CCNYL1, CCP110, CCPG1, CCR10, CCSAP, CCSER1, CCSER2, CCT2, CCT3, CCT4, CCT5, CCT6A, CCT6B, CCT7, CCT8, CCZ1, CCZ1B, CD14, CD151, CD164, CD19, CD200, CD24, CD274, CD276,
CD2AP, CD2BP2, CD300LG, CD302, CD320, CD37, CD40, CD44, CD46, CD47, CD55, CD58, CD59, CD63, CD68, CD70, CD72, CD81, CD82, CD83, CD8A, CD9, CD99, CD99L2, CDA,
CDADC1, CDAN1, CDC123, CDC14A, CDC14B, CDC16, CDC20, CDC20B, CDC23, CDC25A, CDC25B, CDC25C, CDC26, CDC27, CDC34, CDC37, CDC37L1, CDC40, CDC42, CDC42BPA, CDC42BPB, CDC42BPG, CDC42EP1, CDC42EP2, CDC42EP3,
CDC42EP4, CDC42EP5, CDC42SE1, CDC42SE2, CDC45, CDC50A, CDC5L, CDC6, CDC7, CDC73, CDCA2, CDCA3, CDCA4, CDCA5, CDCA7L, CDCA8, CDCP1, CDH1, CDH15, CDH2, CDH22, CDH24, CDH3, CDH4, CDH7,
CDHR1, CDHR2, CDHR3, CDHR5, CDIN1, CDIP1, CDIPT, CDK1, CDK10, CDK11A, CDK11B, CDK12, CDK13, CDK14, CDK16, CDK17, CDK18, CDK19, CDK2, CDK20, CDK2AP1, CDK2AP2, CDK4, CDK5, CDK5R1,
CDK5R2, CDK5RAP1, CDK5RAP2, CDK5RAP3, CDK6, CDK7, CDK8, CDK9, CDKL1, CDKL2, CDKL3, CDKL5, CDKN1A, CDKN1B, CDKN1C, CDKN2A, CDKN2AIP, CDKN2B, CDKN2C, CDKN2D, CDKN3, CDNF, CDO1, CDON, CDPF1,
CDR2, CDR2L, CDS1, CDS2, CDT1, CDV3, CDX2, CDYL, CDYL2, CEACAM1, CEACAM19, CEACAM21, CEBPA, CEBPB, CEBPE, CEBPG, CEBPZ, CEBPZOS, CECR2, CELF1, CELF2, CELF4, CELF6, CELSR1, CELSR3,
CEMIP, CEMIP2, CEMP1, CENATAC, CEND1, CENPA, CENPB, CENPBD1P, CENPC, CENPE, CENPF, CENPH, CENPI, CENPK, CENPL, CENPM, CENPN, CENPO, CENPP, CENPQ, CENPS, CENPS-CORT, CENPT, CENPU, CENPV,
CENPW, CENPX, CEP104, CEP112, CEP120, CEP126, CEP128, CEP131, CEP15, CEP152, CEP162, CEP164, CEP170, CEP170B, CEP19, CEP192, CEP20, CEP250, CEP290, CEP295, CEP350, CEP41, CEP43, CEP44, CEP55,
CEP57, CEP57L1, CEP63, CEP68, CEP70, CEP72, CEP76, CEP78, CEP83, CEP85, CEP85L, CEP89, CEP95, CEP97, CERCAM, CERK, CERKL, CERS1, CERS2, CERS4, CERS5, CERS6, CERT1, CES2, CES3,
CETN1, CETN2, CETN3, CFAP119, CFAP144, CFAP161, CFAP184, CFAP20, CFAP206, CFAP20DC, CFAP210, CFAP221, CFAP263, CFAP276, CFAP298, CFAP298-TCP10L, CFAP299, CFAP300, CFAP36, CFAP410, CFAP418, CFAP43, CFAP52, CFAP53, CFAP57,
CFAP58, CFAP61, CFAP68, CFAP70, CFAP73, CFAP90, CFAP91, CFAP92, CFAP96, CFAP97, CFAP99, CFB, CFDP1, CFL1, CFL2, CFLAR, CGA, CGB7, CGGBP1, CGN, CGNL1, CGRRF1, CHAC1, CHADL, CHAF1A,
CHAF1B, CHAMP1, CHAT, CHCHD1, CHCHD10, CHCHD2, CHCHD3, CHCHD4, CHCHD5, CHCHD6, CHCHD7, CHCT1, CHD1, CHD1L, CHD2, CHD3, CHD4, CHD6, CHD7, CHD8, CHD9, CHDH, CHEK1, CHEK2, CHERP,
CHFR, CHGA, CHGB, CHIC1, CHID1, CHIT1, CHKA, CHKB, CHKB-CPT1B, CHL1, CHLSN, CHM, CHML, CHMP1A, CHMP1B, CHMP2A, CHMP3, CHMP4A, CHMP4B, CHMP4C, CHMP5, CHMP6, CHMP7, CHN1, CHN2,
CHP1, CHP2, CHPF, CHPF2, CHPT1, CHRAC1, CHRD, CHRM3, CHRNA3, CHRNA4, CHRNA5, CHRNA7, CHRNB1, CHRNB4, CHRND, CHRNE, CHST1, CHST10, CHST11, CHST12, CHST13, CHST14, CHST15, CHST2, CHST3,
CHST4, CHST7, CHST8, CHSY1, CHSY3, CHTF18, CHTF8, CHTOP, CHUK, CHURC1, CHURC1-FNTB, CIAO1, CIAO2A, CIAO2B, CIAO3, CIAPIN1, CIART, CIB1, CIB2, CIBAR2, CIC, CILK1, CILP2, CIMAP1C, CIMAP3,
CIMIP5, CIMIP6, CINP, CIP2A, CIPC, CIRBP, CIRSR, CISD1, CISD2, CISD3, CISH, CIT, CITED2, CITED4, CIZ1, CKAP2, CKAP2L, CKAP4, CKAP5, CKB, CKLF, CKLF-CMTM1, CKMT2, CKS1B, CKS2,
CLASP1, CLASP2, CLASRP, CLBA1, CLCC1, CLCF1, CLCN2, CLCN3, CLCN5, CLCN6, CLCNKA, CLCNKB, CLDN12, CLDN19, CLDN23, CLDN3, CLDN6, CLDND1, CLEC11A, CLEC16A, CLGN, CLHC1, CLIC1, CLIC3, CLIC4,
CLIC5, CLINT1, CLIP1, CLIP2, CLK1, CLK2, CLK3, CLK4, CLMB, CLMN, CLMP, CLN3, CLN5, CLN6, CLN8, CLNS1A, CLOCK, CLP1, CLPB, CLPP, CLPSL2, CLPTM1, CLPTM1L, CLPX, CLSPN,
CLSTN1, CLSTN3, CLTA, CLTB, CLTC, CLTCL1, CLU, CLUH, CLUL1, CLYBL, CMAS, CMBL, CMC1, CMC2, CMC4, CMIP, CMPK1, CMSS1, CMTM3, CMTM4, CMTM5, CMTM6, CMTM7, CMTM8, CMTR1,
CMTR2, CNBD2, CNBP, CNDP2, CNEP1R1, CNGA1, CNGA4, CNIH2, CNIH3, CNIH4, CNKSR3, CNN1, CNN2, CNN3, CNNM2, CNNM3, CNNM4, CNOT1, CNOT10, CNOT11, CNOT12, CNOT2, CNOT3, CNOT4, CNOT6,
CNOT6L, CNOT7, CNOT8, CNOT9, CNP, CNPPD1, CNPY2, CNPY3, CNPY4, CNR1, CNST, CNTD1, CNTLN, CNTN1, CNTNAP1, CNTNAP3B, CNTNAP5, CNTRL, CNTROB, COA1, COA3, COA4, COA5, COA6, COA7,
COA8, COASY, COBLL1, COCH, COG1, COG2, COG3, COG4, COG5, COG6, COG7, COG8, COIL, COL11A2, COL12A1, COL13A1, COL14A1, COL16A1, COL17A1, COL18A1, COL19A1, COL1A1, COL20A1, COL21A1, COL24A1,
COL25A1, COL2A1, COL4A1, COL4A2, COL4A3, COL4A4, COL4A5, COL4A6, COL5A1, COL5A2, COL5A3, COL6A1, COL6A2, COL7A1, COL8A1, COL9A2, COL9A3, COLEC12, COLGALT1, COMMD1, COMMD2, COMMD4, COMMD5, COMMD6, COMMD7,
COMMD8, COMMD9, COMT, COMTD1, COP1, COPA, COPB2, COPE, COPG1, COPG2, COPRS, COPS2, COPS3, COPS4, COPS5, COPS6, COPS7A, COPS7B, COPS8, COPS9, COPZ1, COQ10A, COQ10B, COQ2, COQ3,
COQ4, COQ5, COQ6, COQ7, COQ8A, COQ8B, COQ9, CORIN, CORO1A, CORO1B, CORO1C, CORO2A, CORO2B, CORO6, CORO7, CORO7-PAM16, COTL1, COX10, COX11, COX14, COX15, COX16, COX17, COX18, COX19,
COX20, COX4I1, COX4I2, COX5A, COX5B, COX6A1, COX6B1, COX6B2, COX7A2, COX7A2L, COX7B, COX7C, COX8A, COXFA4, COXFA4L2, CPAMD8, CPAP, CPD, CPE, CPEB1, CPEB2, CPEB3, CPEB4, CPLANE1, CPLANE2,
CPLX1, CPLX2, CPM, CPNE1, CPNE2, CPNE3, CPNE8, CPOX, CPPED1, CPQ, CPS1, CPSF1, CPSF2, CPSF3, CPSF4, CPSF6, CPSF7, CPT1A, CPT1B, CPT1C, CPT2, CPTP, CPZ, CR1L, CR2,
CRABP2, CRACDL, CRACR2A, CRACR2B, CRADD, CRAMP1, CRAT, CRB2, CRBN, CRCP, CREB1, CREB3, CREB3L1, CREB3L2, CREB3L3, CREB3L4, CREB5, CREBBP, CREBL2, CREBRF, CREBZF, CREG1, CRELD1, CRELD2, CREM,
CRHR1, CRIM1, CRIP1, CRIP2, CRIP3, CRIPAK, CRIPT, CRISPLD1, CRISPLD2, CRK, CRKL, CRLF1, CRLF3, CRLS1, CRMP1, CRNKL1, CROCC, CROCC2, CROT, CRTAC1, CRTAP, CRTC1, CRTC2, CRTC3, CRY1,
CRY2, CRYBG1, CRYBG2, CRYBG3, CRYL1, CRYM, CRYZ, CRYZL1, CS, CSAD, CSDE1, CSE1L, CSGALNACT1, CSGALNACT2, CSK, CSKMT, CSNK1A1, CSNK1D, CSNK1E, CSNK1G1, CSNK1G2, CSNK1G3, CSNK2A1, CSNK2A2, CSNK2B,
CSPG4, CSPG5, CSPP1, CSRNP1, CSRNP2, CSRNP3, CSRP1, CSRP2, CST3, CSTB, CSTF1, CSTF2, CSTF2T, CSTF3, CSTPP1, CT62, CTBP1, CTBP2, CTBS, CTC1, CTCF, CTDNEP1, CTDP1, CTDSP1, CTDSP2,
CTDSPL, CTDSPL2, CTF1, CTH, CTHRC1, CTIF, CTNNA1, CTNNAL1, CTNNB1, CTNNBIP1, CTNNBL1, CTNND1, CTNS, CTPS1, CTR9, CTSA, CTSB, CTSC, CTSD, CTSH, CTSL, CTSV, CTSZ, CTTN, CTTNBP2,
CTTNBP2NL, CTU1, CTU2, CTXN1, CUEDC1, CUEDC2, CUL1, CUL2, CUL3, CUL4A, CUL4B, CUL5, CUL7, CUL9, CUTA, CUTC, CWC15, CWC25, CWC27, CWF19L1, CWF19L2, CXADR, CXCL1, CXCL16, CXCL2,
CXCL6, CXCR4, CXorf38, CXorf58, CXorf65, CXXC1, CXXC4, CXXC5, CYB561, CYB561A3, CYB561D1, CYB561D2, CYB5A, CYB5B, CYB5D1, CYB5D2, CYB5R1, CYB5R3, CYB5R4, CYB5R5, CYBA, CYBC1, CYBRD1, CYC1, CYCS,
CYFIP1, CYFIP2, CYLD, CYP1A1, CYP1B1, CYP20A1, CYP24A1, CYP26A1, CYP26B1, CYP27B1, CYP2J2, CYP2R1, CYP2S1, CYP2U1, CYP39A1, CYP3A5, CYP46A1, CYP4F22, CYP4V2, CYP4X1, CYP51A1, CYREN, CYRIB, CYSRT1, CYSTM1,
CYTH1, CYTH2, CYTH3, CZIB, D2HGDH, DAAM1, DAAM2, DAB1, DAB2, DAB2IP, DACH1, DACH2, DACT1, DACT3, DAD1, DAG1, DAGLB, DALRD3, DAND5, DAP, DAP3, DAPK1, DAPK2, DAPK3, DARS1,
DARS2, DAXX, DAZAP1, DAZAP2, DBF4, DBF4B, DBI, DBN1, DBNDD1, DBNDD2, DBNL, DBP, DBR1, DBT, DBX2, DCAF1, DCAF11, DCAF12, DCAF13, DCAF15, DCAF16, DCAF17, DCAF4, DCAF5, DCAF6,
DCAF7, DCAF8, DCAKD, DCBLD1, DCBLD2, DCDC2, DCHS1, DCHS2, DCK, DCLK1, DCLK2, DCLK3, DCLRE1A, DCLRE1B, DCLRE1C, DCP1A, DCP1B, DCP2, DCPH1, DCPS, DCTD, DCTN1, DCTN2, DCTN3, DCTN4,
DCTN5, DCTN6, DCTPP1, DCUN1D1, DCUN1D2, DCUN1D3, DCUN1D4, DCUN1D5, DCXR, DDA1, DDAH1, DDAH2, DDB1, DDB2, DDHD1, DDHD2, DDI2, DDIAS, DDIT3, DDIT4, DDN, DDOST, DDR1, DDRGK1, DDX1,
DDX10, DDX11, DDX18, DDX19A, DDX19B, DDX20, DDX21, DDX23, DDX24, DDX27, DDX31, DDX39A, DDX39B, DDX3X, DDX41, DDX42, DDX46, DDX47, DDX49, DDX5, DDX50, DDX51, DDX52, DDX54, DDX55,
DDX56, DDX59, DDX6, DEAF1, DECR1, DECR2, DEDD, DEDD2, DEF6, DEF8, DEGS1, DEGS2, DEK, DELE1, DEMA1, DENND10, DENND11, DENND1A, DENND1B, DENND1C, DENND2A, DENND2B, DENND2C, DENND3, DENND4A,
DENND4B, DENND4C, DENND5A, DENND5B, DENND6A, DENND6B, DENR, DEPDC1, DEPDC1B, DEPDC4, DEPDC5, DEPDC7, DEPP1, DEPTOR, DERA, DERL1, DERL2, DERL3, DERPC, DES, DESI1, DESI2, DET1, DEXI, DFFA,
DFFB, DGAT1, DGAT2, DGCR2, DGCR6L, DGCR8, DGKA, DGKE, DGKG, DGKH, DGKK, DGKQ, DGKZ, DGLUCY, DGUOK, DHCR24, DHCR7, DHDDS, DHDH, DHFR, DHFR2, DHODH, DHPS, DHRS1, DHRS11,
DHRS12, DHRS13, DHRS3, DHRS4, DHRS7, DHRS7B, DHRSX, DHTKD1, DHX15, DHX16, DHX29, DHX30, DHX32, DHX33, DHX34, DHX35, DHX36, DHX37, DHX38, DHX40, DHX57, DHX58, DHX8, DHX9, DIABLO,
DIAPH1, DIAPH2, DIAPH3, DICER1, DIDO1, DIMT1, DIO1, DIO3, DIP2A, DIP2C, DIPK1B, DIPK2A, DIRAS1, DIRAS2, DIS3, DIS3L, DIS3L2, DISC1, DISP2, DISP3, DIXDC1, DKC1, DKK1, DKK2, DKK3,
DKKL1, DLAT, DLC1, DLD, DLEU1, DLG1, DLG2, DLG3, DLG4, DLG5, DLGAP1, DLGAP3, DLGAP4, DLGAP5, DLK2, DLL1, DLL3, DLL4, DLST, DLX1, DLX2, DLX3, DLX4, DLX5, DLX6,
DMAC2, DMAC2L, DMAP1, DMC1, DMKN, DMPK, DMRT3, DMRTA1, DMRTA2, DMRTC2, DMTF1, DMTN, DMWD, DMXL1, DMXL2, DNA2, DNAAF1, DNAAF10, DNAAF19, DNAAF3, DNAAF4, DNAAF5, DNAAF6, DNAAF8, DNAAF9,
DNAH11, DNAH14, DNAH2, DNAH6, DNAH7, DNAH9, DNAI1, DNAI3, DNAI4, DNAI7, DNAJA1, DNAJA2, DNAJA3, DNAJB1, DNAJB11, DNAJB12, DNAJB14, DNAJB2, DNAJB4, DNAJB5, DNAJB6, DNAJB9, DNAJC1, DNAJC10, DNAJC11,
DNAJC12, DNAJC13, DNAJC14, DNAJC16, DNAJC17, DNAJC18, DNAJC19, DNAJC2, DNAJC21, DNAJC22, DNAJC24, DNAJC25, DNAJC25-GNG10, DNAJC27, DNAJC28, DNAJC3, DNAJC30, DNAJC4, DNAJC5, DNAJC6, DNAJC7, DNAJC8, DNAJC9, DNAL1, DNAL4,
DNALI1, DNASE1, DNASE1L1, DNASE1L2, DNASE2, DNLZ, DNM1, DNM1L, DNM2, DNM3, DNMBP, DNMT1, DNMT3A, DNMT3B, DNPEP, DNPH1, DNTTIP1, DNTTIP2, DOC2A, DOCK1, DOCK10, DOCK11, DOCK4, DOCK5, DOCK7,
DOCK8, DOCK9, DOHH, DOK1, DOK4, DOLK, DOLPP1, DONSON, DOP1A, DOP1B, DORIP1, DOT1L, DPAGT1, DPCD, DPEP1, DPF1, DPF2, DPF3, DPH1, DPH2, DPH3, DPH6, DPH7, DPM1, DPM2,
DPM3, DPP3, DPP8, DPP9, DPPA2, DPY19L1, DPY19L2, DPY19L3, DPY19L4, DPY30, DPYD, DPYSL2, DPYSL3, DPYSL4, DPYSL5, DR1, DRAM1, DRAP1, DRAXIN, DRC10, DRC12, DRC2, DRC3, DRC4, DRC8,
DRC9, DRD2, DRD4, DRG1, DRG2, DROSHA, DSC2, DSC3, DSCC1, DSCR4, DSCR8, DSE, DSEL, DSG2, DSN1, DSP, DST, DSTN, DSTYK, DTD1, DTD2, DTL, DTNA, DTNB, DTNBP1,
DTWD1, DTWD2, DTX1, DTX3, DTX3L, DTX4, DTYMK, DUS1L, DUS3L, DUS4L, DUSP1, DUSP10, DUSP11, DUSP12, DUSP14, DUSP15, DUSP16, DUSP18, DUSP19, DUSP22, DUSP23, DUSP28, DUSP3, DUSP4, DUSP5,
DUSP6, DUSP7, DUSP8, DUSP9, DUT, DVL1, DVL2, DVL3, DXO, DYNC1H1, DYNC1I1, DYNC1I2, DYNC1LI1, DYNC1LI2, DYNC2H1, DYNC2I1, DYNC2I2, DYNC2LI1, DYNLL1, DYNLL2, DYNLRB1, DYNLRB2, DYNLT1, DYNLT2, DYNLT2B,
DYNLT3, DYNLT4, DYRK1A, DYRK1B, DYRK2, DYRK3, DYRK4, DYSF, DZANK1, DZIP1, DZIP1L, DZIP3, E2F1, E2F2, E2F3, E2F4, E2F5, E2F6, E2F7, E2F8, E4F1, EAF1, EAF2, EAPP, EARS2,
EBAG9, EBF1, EBF2, EBF3, EBF4, EBI3, EBNA1BP2, EBP, EBPL, ECD, ECE1, ECE2, ECEL1, ECH1, ECHDC1, ECHDC2, ECHS1, ECI1, ECI2, ECM1, ECPAS, ECSIT, ECT2, EDA, EDA2R,
EDARADD, EDC3, EDC4, EDEM1, EDEM2, EDEM3, EDF1, EDIL3, EDNRB, EDRF1, EEA1, EED, EEF1A1, EEF1A2, EEF1AKMT1, EEF1AKMT2, EEF1AKMT3, EEF1AKMT4, EEF1AKMT4-ECE2, EEF1B2, EEF1D, EEF1E1, EEF1E1-BLOC1S5, EEF1G, EEF2,
EEF2K, EEF2KMT, EEFSEC, EEIG1, EEIG2, EEPD1, EFCAB10, EFCAB11, EFCAB12, EFCAB13, EFCAB14, EFCAB3, EFCAB5, EFCAB6, EFCAB7, EFCC1, EFEMP1, EFEMP2, EFHB, EFHC1, EFHD1, EFHD2, EFL1, EFNA1, EFNA2,
EFNA3, EFNA4, EFNA5, EFNB1, EFNB2, EFNB3, EFR3A, EFR3B, EFTUD2, EGFL7, EGFLAM, EGFR, EGLN1, EGLN2, EGLN3, EGR1, EGR2, EHBP1, EHBP1L1, EHD1, EHD2, EHD3, EHD4, EHHADH, EHMT1
